GO0048733 sebaceous gland development
Mus musculus, miEAA, miRWalk GO mature

microRNAs (8):
mmu-miR-15a-5p mmu-miR-18a-5p mmu-miR-23b-3p mmu-miR-324-3p mmu-miR-27b-3p mmu-miR-24-3p mmu-miR-122-5p mmu-miR-30e-5p
